Organism: Homo sapiens
Source: ChEA3, GTEx co-expression library
Content: the 300 genes whose expression follows the factor's most closely across GTEx samples

Co-expressed genes (300):
HS3ST3B1, GTF2H2C, TOR1A, ERI1, TOR1B, CENPBD1P, IKBIP, ASB7, MYOSLID, MGAT2, APAF1, PTGER2, SMG8, ZNF669, VCPIP1, CNEP1R1, SMCR8, CLP1, NRBF2, ZNF222, CHAMP1, ZNF557, AZI2, TIGAR, A1BG-AS1,
NABP1, LINC02015, INSYN2B, ACTR2, TMEM185B, MME, RP2, ZFP69B, LSM12, OPN3, DUSP10, RNF2, ADAM10, ZNF490, PTRH2, SWINGN, FAM151B, KIAA0825, TNFRSF10D, NIPA2, C6orf120, GATC, YTHDF3, DENND10, LINC01547,
IGF2BP2, GCC1, SLFN12, DCPH1, PGBD4, TICAM2, SLC16A3, RMI1, DNAJC14, MED18, PUS10, LINC01204, ZBTB34, VHL, MIR635, MIR4435-2HG, GNAT2, SCLT1, ABHD13, IGF2BP3, MAD2L1BP, GTF2H2, GEMIN6, ULBP1, ZSWIM3,
EXO5, ERLIN1, TNFSF4, POMK, CNIH1, ZNF674, GNPNAT1, TLR4, DPYD, BAX, ZKSCAN5, ZNF230, MED1, DOK1, TRIQK, FADD, THAP1, TRAM2, FASTKD3, SLC7A6OS, RAB32, LINC01111, KBTBD7, ZNF597, MDM2,
C8orf76, CYTOR, IFNAR1, YIF1B, KTI12, TXNDC12, TTC9C, GK, GNG10, NOP10, MRPL53, ARID3A, USP10, LINC00862, TRIM25, LINC02454, TTPAL, HIF1A-AS1, MICB, CYB5R4, ARPC5, ZBTB6, PAK2, UBXN2B, MPLKIP,
C7orf25, SHOC2, NAT1, ZDHHC20, USB1, BCDIN3D, PAPPA, CPPED1, HELB, LINC01465, SDHAF3, FOXN2, BID, TMEM260, POP1, STEAP1B, ULBP3, TRAM1, CSGALNACT2, CKLF, ADAM17, PIGBOS1, PLXNC1, CPD, SSH1,
LY96, NAIF1, DIRC1, SKP2, C3orf38, EIF2AK4, LINC00525, SNX6, GPR65, LINC01410, DSEL, QNG1, IGF2R, TIGD2, VPS9D1-AS1, ST3GAL2, IL10RB, ITGA4, RAB8B, C14orf119, MTERF1, TIPRL, LIN7A, KLLN, RAB33B,
RYBP, OR10V2P, SLC25A51, UTP23, PCDHGA11, DCLRE1B, TMPPE, HIF1A, PDSS1, CERKL, CTBS, CGAS, ST20, KIAA1586, LYSMD3, MTF1, TPST1, CCBE1, FAP, NSUN3, FPR2, TRIM44, LINC00619, SAMSN1, DLEU2,
SMG1P6, RFT1, PIGB, ADCY7, FANCB, LLPH, MLLT1, TMEM33, CYRIB, AQP9, IL17RA, PANK2, CDC40, LINC00941, TBC1D31, INIP, PTPN22, LINC02915, CEP19, SLC25A44, NSL1, IRAK3, TLR6, WRAP53, UGGT1,
METTL4, TLR1, TOP3A, DDIAS, CXorf38, PTPRJ, COTL1, DKK1, APBB1IP, GLT1D1, CARD8-AS1, H2AC11, SERPINE3, KLHL9, LRIF1, E2F3, IL18RAP, MILR1, LINC00398, LINC00601, LINC00595, PUS7L, SLC22A4, ZNF746, RGS18,
AGTPBP1, C5AR2, PLEKHM3, ENTPD7, GTF2E1, WNT5A, BRIX1, COL6A3, GABPB1, LYN, EVI2B, BLOC1S4, RAB43, BOLA2, GCNT1, VNN1, MAP10, SAMTOR, CNN2, SORL1, ZNF155, QTGAL, NUP50, GREM1, GTF2H3,
TBCC, GPR176, BMP2K, SRGN, STK17A, LINC01270, LACTB, TANK, ASAP1, LMNB1, YIPF5, DHFR, CARS2, CCDC142, FBXL18, MTHFS, ZNF225, MINPP1, GRB2, VNN3P, IFNAR2, METTL6, ZNF79, HTR7P1, JKAMP

Transcription factor: ZNF281 (zinc finger protein 281)
